# MP_DECREASED_BONE_MINERAL_DENSITY

Organism: Mus musculus
Source: MSigDB 2026.2.Mm, Mammalian Phenotype Ontology

reduction in the quatitative measurment value of mineral content of bone; BMD is used as an indicator of bone strength used as a measure of structural strength and screen for osteoporosis; bone mineral density is the ratio of bone mineral content to bone size

Members (490):
Irs1, Fto, Fosl2, Ghr, Actbl2, Hkdc1, Camk1d, Cd40lg, Nhlh2, Smoc2, Arl4d, Syce2, Adgrf5, Foxo3, Uhrf2, Ydjc, Ube2d3, Chsy1, Lyz3, Chad, Lncpint, Gprc6a, Dhx40, Atp6v0a4, Abcb4,
Acsbg2, Sparc, Klhl9, Usp51, Postn, Sirt6, Aktip, Ttc39c, Dnase2b, Nlrp3, Ncald, Ube2j1, Etv6, Ddx10, C2cd4c, Mgp, Prlr, Il6, Tmem163, Lifr, Mcmbp, Arv1, Nbea, Abcc10, Phldb1,
Impact, Nherf1, Cep19, Pax8, Wdr45, Tmem178, Tox, Prkar1a, Catsperz, Mogs, H1f5, Fgfr3, Hnf1a, Usp53, Bdkrb2, Mrps22, Dguok, Acox1, Muc6, Bach2, Mc3r, Ttc28, Agl, Lrig1, Pepd,
Erlin1, Duoxa2, Aldh2, Tgoln1, Letmd1, Sms, Adnp2, Bcorl1, Dennd5b, Aptx, Kcne1, Efemp1, Tmsb10, Ndrg1, Col10a1, Fdxacb1, Zdhhc13, Kti12, Smad3, Aldh3b1, Gstm6, Casr, Pxylp1, Gna11, Tut4,
Gja1, Lancl3, Slc12a1, Fst, Id1, Frmpd1, Sema4f, Rnf10, 2210408I21Rik, Flnb, Runx3, Pls3, Kiss1r, Slc40a1, Ube2j2, Akap7, Fgr, Trib1, Dock2, Prr16, Usp1, Gh, Tnfaip1, Satb2, Cyp27b1,
Ppard, Aldob, Ces5a, Edem3, Gnrh1, Brpf1, Adipoq, Zfp746, Cep135, Dgki, Apobec2, Ostm1, Sox21, Mtmr6, Nucb1, Cisd2, Ccn2, Pebp1, Tnrc6b, Degs1, Phospho1, Tmem72, Slc10a7, Dmp1, Ythdc2,
Prkab1, Rbpj, Prmt3, Aplp2, Slc25a39, Msh5, Fancl, Mpzl3, Cyp17a1, Col2a1, Mybph, Fshr, Notch3, Gsg1l, Lmod3, Hectd3, Dll1, Rbm45, Atf4, Cbr3, Idh2, Lepr, Pyy, Pip4k2b, Lin28a,
Myc, Atp8b1, Ascl5, Grm1, Col1a1, Tnfrsf11b, Mavs, Spata22, Rps6ka3, Lpar1, Phex, Pbx4, Cdo1, Crispld2, Lmna, Alpl, Snx10, U2surp, Fgf23, Creb3l1, Nr1h4, Cers5, Rrbp1, Mitd1, Rab3ip,
Ppib, Krtap17-1, Notch2, Wnt10b, Nos3, Tmeff1, Vdr, Clec2d, Ptpn6, Irf9, Srpk3, Wdr4, Eif4g1, Slc38a10, Fundc1, Nbeal2, Lrp5, AU040320, Lrp6, Mmp2, Ankrd11, Umod, Bola1, Inpp4b, Eya3,
Brms1l, Mettl6, Nell1, Kash5, Tram2, Mccc2, Trps1, Cep89, Aqp1, 1700030K09Rik, Acp2, Pthlh, Pink1, Esr2, Gpr39, Mcph1, Mgat2, Tbl1xr1, Arhgef4, Il2ra, Arsk, Scube2, Cacng3, Itch, Mmp14,
Col1a2, Mrpl58, Scube3, Prx, Tex38, Nfx1, Dapl1, Kcnn1, Myh1, Zfp160, Ap1g2, Fbn1, Lbr, Parvb, Ndufa10, Fosb, Gnas, Adgrd1, Thsd7b, Adam32, Camsap3, Tshr, Tbc1d16, Aspa, Slc5a5,
Slc3a1, Jak1, Cdc37l1, Smpd3, Zfp593, Peds1, Zc3h12c, Ikzf5, Minar2, Gse1, Sdsl, Ptchd1, Wee2, Fgf2, Clpp, Kl, Cnot3, Tardbp, Clic5, Dnd1, Anxa13, Trip13, Slc20a2, 1500009L16Rik, Fblim1,
Bbs5, Gpr61, Nsun2, Myo6, Zbtb45, Slc39a13, Iqsec3, Nedd4, Eif4g2, Esf1, Zfp260, Spidr, Ube3c, Slc47a2, Ewsr1, Iapp, Arhgap1, Gulo, Syn3, Ercc1, Uchl1, Syce1, Klf10, Gnptab, Rbpms2,
Rhbdf1, Arvcf, Galc, Abcd3, Cldn18, Casp3, Kctd1, Dnm3os, Prss50, Sec63, Bmp5, Spry2, Clrn2, Zfp467, Mmaa, Sh3bp2, Tars3, Runx2, Tacr3, Otp, Cul7, Ercc2, Zbtb40, Kbtbd8, Farsa,
Cxcl1, Ncoa1, Med10, Pou2af3, Clvs1, Kitl, Krtap1-3, Slc29a1, Esrp1, Bcap29, Rgn, Trp53, Enam, Cd68, Rwdd2a, Lamc2, Slc30a5, Iqgap1, Acsl5, Dpp8, Hhatl, Prdm5, Stag3, Sh3gl2, Bmncr,
Rassf2, 4930447C04Rik, Bbx, Atp6v0b, Adarb2, Jade2, Igf2, Ctns, Tcf7, Ifnar1, Slc9a4, Mfap2, Wwox, Elk4, Cd40, Miga2, Ighm, Dus1l, Pkd2l2, Esr1, Hook3, Enpp1, Ifnb1, Megf6, Hdac8,
Eef1b2, Ibsp, Dyrk1b, Eml3, Tenm4, Cgrrf1, Ghrhr, Thra, Zmpste24, Uprt, Pex2, Ins2, Prss2, Slurp1, Lyn, Fam20c, Msx2, Inpp5d, Duox2, Pappa, Rabl2, Qrfpr, Tnfsf11, Cog4, Pbx3,
Ppp2r2a, Pycr2, Clec11a, Pkp4, Slc39a14, Septin5, Enpp4, Dnase1l2, Ppp4r3b, Dmd, Pfkfb3, Park7, P3h1, Tatdn3, Twsg1, Rab28, Liat1, Fhl2, Cyp19a1, Mllt6, Gabrg2, Fmnl3, Il11, Alg13, Bicral,
Fzd9, Chd2, Ghrh, Rnf169, Baz2b, Sh3pxd2b, Slc24a3, Diras2, Pcnx2, G2e3, Mecom, Itgb2, Mei1, Fam210a, Foxk2, Cnep1r1, Bmp7, Etv4, Egr1, Dkk2, Tnks, Hells, Lrrn3, Firrm, Herc1,
Pstpip2, Kcnc3, Gas7, Zdhhc20, Myo1d, Ebf2, Chchd3, Smn1, Pkd1, Mplkip, Negr1, Tmod2, Txnip, Serinc3, Prdm14

Exact source: MP:0000063
